# prethalamus

Organism: Mus musculus
Source: Alliance of Genome Resources curated wild-type expression
Aspect: anatomical structure

Genes expressed here (86):
- Arx (aristaless related homeobox): (TS20, RNA in situ) PMID:23307637
- Ascl1 (achaete-scute family bHLH transcription factor 1): (TS21, RNA in situ) PMID:10101124; (TS20, RNA in situ) PMID:28219675; 1 more
- Axin2 (axin 2): (TS20, RNA in situ) PMID:28219675
- Calb2 (calbindin 2): (TS23, immunohistochemistry) PMID:12948657; (TS22, immunohistochemistry) PMID:14975719
- Cck (cholecystokinin): (TS25, RNA in situ) PMID:18462884; (TS22, RNA in situ) PMID:18462884
- Ccnd2 (cyclin D2): (TS22, immunohistochemistry) PMID:14975719
- Cdh18 (cadherin 18): (TS25, RNA in situ) PMID:21862448; (TS23, RNA in situ) PMID:21862448; 1 more
- Cdh4 (cadherin 4): (TS20, RNA in situ) PMID:8853994
- Celsr3 (cadherin, EGF LAG seven-pass G-type receptor 3): (TS28, RNA in situ) PMID:16487141
- Csmd3 (CUB and Sushi multiple domains 3): (TS25, RNA in situ) PMID:21862448; (TS23, RNA in situ) PMID:21862448; 1 more
- Ctnnb1 (catenin beta 1): (TS23, RNA in situ) PMID:22360971; (TS23, immunohistochemistry) PMID:22360971
- Dcc (DCC netrin 1 receptor): (TS22, RNA in situ) PMID:10908620
- Dlx2 (distal-less homeobox 2): (TS20, RNA in situ) PMID:19036983; (TS20, RNA in situ) PMID:28219675; 8 more
- Dlx5 (distal-less homeobox 5): (TS22, RNA in situ) PMID:11923006; (TS23, RNA in situ) PMID:12948657; 1 more
- Dmrt3 (doublesex and mab-3 related transcription factor 3): (TS20, RNA in situ) PMID:41630050
- Dmrta1 (doublesex and mab-3 related transcription factor like family A1): (TS20, RNA in situ) PMID:41630050
- Dmrta2 (doublesex and mab-3 related transcription factor like family A2): (TS20, RNA in situ) PMID:41630050
- Dmrtb1 (DMRT-like family B with proline-rich C-terminal, 1): (TS26, RNA in situ) PMID:41630050; (TS20, RNA in situ) PMID:41630050
- Dvl1 (dishevelled segment polarity protein 1): (TS28, RNA in situ) PMID:16487141
- Dvl2 (dishevelled segment polarity protein 2): (TS28, RNA in situ) PMID:16487141
- Dvl3 (dishevelled segment polarity protein 3): (TS28, RNA in situ) PMID:16487141
- Efna5 (ephrin A5): (TS27, immunohistochemistry) PMID:20738842; (TS24, immunohistochemistry) PMID:20738842; 3 more
- Emx2 (empty spiracles homeobox 2): (TS19, RNA in situ) PMID:20667915
- Epha4 (Eph receptor A4): (TS20, RNA in situ) PMID:24036135; (TS23, RNA in situ) PMID:24036135
- Epha5 (Eph receptor A5): (TS28, knock-in reporter) PMID:19326470; (TS19, RNA in situ) PMID:9221918; 2 more
- Epha7 (Eph receptor A7): (TS23, RNA in situ) PMID:24036135
- Ezr (ezrin): (TS20, RNA in situ) PMID:15465499; (TS26, RNA in situ) PMID:15465499
- Fgf15 (fibroblast growth factor 15): (TS22, RNA in situ) PMID:12915315; (TS19, RNA in situ) PMID:11922976; 3 more
- Foxd1 (forkhead box D1): (TS20, knock-in reporter) PMID:29679559
- Foxp1 (forkhead box P1): (TS23, RNA in situ) PMID:14980377; (TS28, RNA in situ) PMID:14980377; 2 more
- Fzd2 (frizzled class receptor 2): (TS20, RNA in situ) PMID:17582687
- Fzd3 (frizzled class receptor 3): (TS28, RNA in situ) PMID:16487141
- Gad1 (glutamate decarboxylase 1): (TS26, knock-in reporter) PMID:18335562; (TS20, RNA in situ) PMID:31872525
- Gbx2 (gastrulation brain homeobox 2): (TS23, RNA in situ) PMID:22007134; (TS20, knock-in reporter) PMID:28219675
- Gria1 (glutamate receptor, ionotropic, AMPA1 (alpha 1)): (TS23, RNA in situ) PMID:21192082
- Gsc2 (goosecoid homebox 2): (TS19, RNA in situ) PMID:9700206
- Gsx1 (GS homeobox 1): (TS19, RNA in situ) PMID:8589431
- Gsx2 (GS homeobox 2): (TS21, RNA in situ) PMID:17804629
- Helt (helt bHLH transcription factor): (TS19, RNA in situ) PMID:15071116; (TS20, RNA in situ) PMID:15071116
- Ina (internexin neuronal intermediate filament protein, alpha): (TS20, immunohistochemistry) PMID:28219675
- Isl1 (ISL1 transcription factor, LIM/homeodomain): (TS22, RNA in situ) PMID:35690356; (TS20, immunohistochemistry) PMID:11306624
- Lhx1 (LIM homeobox protein 1): (TS20, immunohistochemistry) PMID:11306624; (TS23, RNA in situ) PMID:11060242; 1 more
- Lhx5 (LIM homeobox protein 5): (TS20, immunohistochemistry) PMID:11306624
- Map2 (microtubule-associated protein 2): (TS20, immunohistochemistry) PMID:7965042
- Map3k1 (mitogen-activated protein kinase kinase kinase 1): (TS22, RNA in situ) PMID:34321999
- Meis2 (Meis homeobox 2): (TS22, RNA in situ) PMID:9337138
- Mpl (Mpl proto-oncogene, thrombopoietin receptor): (TS28, immunohistochemistry) PMID:20667107; (TS27, immunohistochemistry) PMID:20667107; 1 more
- Ndn (necdin, MAGE family member): (TS20, RNA in situ) PMID:14643685; (TS20, immunohistochemistry) PMID:14643685
- Neo1 (neogenin): (TS22, RNA in situ) PMID:10908620
- Nes (nestin): (TS22, immunohistochemistry) PMID:14975719
- Nfia (nuclear factor I/A): (TS20, immunohistochemistry) PMID:18335562; (TS21, immunohistochemistry) PMID:18335562
- Nfib (nuclear factor I/B): (TS20, immunohistochemistry) PMID:18335562; (TS21, immunohistochemistry) PMID:18335562
- Nkx2-2 (NK2 homeobox 2): (TS21, RNA in situ) PMID:17804629
- Nme1 (NME/NM23 nucleoside diphosphate kinase 1): (TS27, RNA in situ) PMID:17033939
- Nr2f1 (nuclear receptor subfamily 2, group F, member 1): (TS21, RNA in situ) PMID:17804629
- Olig2 (oligodendrocyte transcription factor 2): (TS20, RNA in situ) PMID:28219675
- Pax6 (paired box 6): (TS19, immunohistochemistry) PMID:27887593; (TS19, RNA in situ) PMID:9232602; 12 more
- Pitx2 (paired-like homeodomain transcription factor 2): (TS21, RNA in situ) PMID:14975719; (TS22, RNA in situ) PMID:14975719; 4 more
- Plxnd1 (plexin D1): (TS26, RNA in situ) PMID:12412018
- Prickle1 (prickle planar cell polarity protein 1): (TS28, RNA in situ) PMID:16487141
- Prickle2 (prickle planar cell polarity protein 2): (TS28, RNA in situ) PMID:16487141
- Prox1 (prospero homeobox 1): (TS26, RNA in situ) PMID:17117441; (TS24, RNA in situ) PMID:17117441; 1 more
- Ptprg (protein tyrosine phosphatase receptor type G): (TS22, RNA in situ) PMID:11306624
- Rbfox3 (RNA binding protein, fox-1 homolog (C. elegans) 3): (TS28, immunohistochemistry) PMID:20667107; (TS22, immunohistochemistry) PMID:14975719
- Rcan2 (regulator of calcineurin 2): (TS23, immunohistochemistry) PMID:21862448; (TS22, immunohistochemistry) PMID:21862448
- Rgma (repulsive guidance molecule family member A): (TS22, RNA in situ) PMID:15053976
- Rgmb (repulsive guidance molecule family member B): (TS22, RNA in situ) PMID:15053976
- Rtl1 (retrotransposon Gaglike 1): (TS20, immunohistochemistry) PMID:33484574
- Runx1t1 (RUNX1 translocation partner 1): (TS27, RNA in situ) PMID:19618476; (TS23, RNA in situ) PMID:19618476
- Shh (sonic hedgehog signaling molecule): (TS20, RNA in situ) PMID:39579767
- Six3 (sine oculis-related homeobox 3): (TS20, RNA in situ) PMID:28093895
- Skor1 (SKI family transcriptional corepressor 1): (TS27, RNA in situ) PMID:17292623
- Slc8a1 (solute carrier family 8 (sodium/calcium exchanger), member 1): (TS28, RNA in situ) PMID:21862448
- Taf4 (TATA-box binding protein associated factor 4): (TS27, RNA in situ) PMID:11570813
- Tcf7l2 (transcription factor 7 like 2, T cell specific, HMG box): (TS20, RNA in situ) PMID:28219675
- Tmem132b (transmembrane protein 132B): (TS22, RNA in situ) PMID:35690356
- Tnk2 (tyrosine kinase, non-receptor, 2): (TS28, RNA in situ) PMID:16750431; (TS27, RNA in situ) PMID:16750431
- Tspan5 (tetraspanin 5): (TS27, RNA in situ) PMID:11472858; (TS28, RNA in situ) PMID:11472858
- Tubb3 (tubulin, beta 3 class III): (TS23, immunohistochemistry) PMID:29911180
- Unc5b (unc-5 netrin receptor B): (TS22, RNA in situ) PMID:10908620
- Unc5c (unc-5 netrin receptor C): (TS22, RNA in situ) PMID:21862448; (TS22, RNA in situ) PMID:10908620; 1 more
- Vangl1 (VANGL planar cell polarity 1): (TS28, RNA in situ) PMID:16487141
- Vangl2 (VANGL planar cell polarity 2): (TS28, RNA in situ) PMID:16487141
- Wnt7b (WNT family member 7B): (TS19, RNA in situ) PMID:9232602; (TS20, RNA in situ) PMID:19036983
- Zdhhc2 (zinc finger, DHHC domain containing 2): (TS23, RNA in situ) PMID:21862448; (TS22, RNA in situ) PMID:21862448; 1 more
- Zfp462 (zinc finger protein 462): (TS26, RNA in situ) PMID:17207666

Further genes annotated to more specific terms (83):
- Med1 (mediator complex subunit 1)
- Dlx1 (distal-less homeobox 1)
- Crhr1 (corticotropin releasing hormone receptor 1)
- Spock3 (sparc/osteonectin, cwcv and kazal-like domains proteoglycan 3)
- Cdh12 (cadherin 12)
- Lingo1 (leucine rich repeat and Ig domain containing 1)
- Chl1 (cell adhesion molecule L1-like)
- Th (tyrosine hydroxylase)
- Htr1b (5-hydroxytryptamine (serotonin) receptor 1B)
- Prkar1b (protein kinase, cAMP dependent regulatory, type I beta)
- Cntn5 (contactin 5)
- Reln (reelin)
- Jph4 (junctophilin 4)
- Ptchd1 (patched domain containing 1)
- Slc1a2 (solute carrier family 1 (glial high affinity glutamate transporter), member 2)
- Htr1d (5-hydroxytryptamine (serotonin) receptor 1D)
- Rxfp3 (relaxin family peptide receptor 3)
- Ahi1 (Abelson helper integration site 1)
- Kcnip1 (Kv channel-interacting protein 1)
- Adcy8 (adenylate cyclase 8)
- Prkar2a (protein kinase, cAMP dependent regulatory, type II alpha)
- Prmt8 (protein arginine N-methyltransferase 8)
- Ptprd (protein tyrosine phosphatase receptor type D)
- Ecel1 (endothelin converting enzyme-like 1)
- Wwox (WW domain-containing oxidoreductase)
- Lsamp (limbic system-associated membrane protein)
- Cygb (cytoglobin)
- Prkaca (protein kinase, cAMP dependent, catalytic, alpha)
- Trerf1 (transcriptional regulating factor 1)
- Plp1 (proteolipid protein (myelin) 1)
- Prkar1a (protein kinase, cAMP dependent regulatory, type I, alpha)
- Lhx2 (LIM homeobox protein 2)
- Adcy1 (adenylate cyclase 1)
- Mtmr2 (myotubularin related protein 2)
- Lmo4 (LIM domain only 4)
- Nkx1-2 (NK1 homeobox 2)
- Htr1f (5-hydroxytryptamine (serotonin) receptor 1F)
- Olfm1 (olfactomedin 1)
- Jph3 (junctophilin 3)
- Lhx9 (LIM homeobox protein 9)
- Hapln4 (hyaluronan and proteoglycan link protein 4)
- Six6 (sine oculis-related homeobox 6)
- Pphln1 (periphilin 1)
- Scgn (secretagogin, EF-hand calcium binding protein)
- Naa25 (N(alpha)-acetyltransferase 25, NatB auxiliary subunit)
- Gprin1 (G protein-regulated inducer of neurite outgrowth 1)
- Prdm12 (PR domain containing 12)
- Pvalb (parvalbumin)
- Bsg (basigin)
- Prkacb (protein kinase, cAMP dependent, catalytic, beta)
- Adam11 (a disintegrin and metallopeptidase domain 11)
- Cul5 (cullin 5)
- Pou3f3 (POU domain, class 3, transcription factor 3)
- Zbtb16 (zinc finger and BTB domain containing 16)
- Usp25 (ubiquitin specific peptidase 25)
- Msi2 (musashi RNA-binding protein 2)
- Prkar2b (protein kinase, cAMP dependent regulatory, type II beta)
- Acp2 (acid phosphatase 2, lysosomal)
- Calb1 (calbindin 1)
- Htr1a (5-hydroxytryptamine (serotonin) receptor 1A)
- Slc17a5 (solute carrier family 17 (anion/sugar transporter), member 5)
- Tlr7 (toll-like receptor 7)
- Ulk4 (unc-51-like kinase 4)
- Ebf2 (early B cell factor 2)
- Esrrg (estrogen-related receptor gamma)
- Trim67 (tripartite motif-containing 67)
- Mef2a (myocyte enhancer factor 2A)
- Erbb4 (erb-b2 receptor tyrosine kinase 4)
- L1cam (L1 cell adhesion molecule)
- Sorcs3 (sortilin-related VPS10 domain containing receptor 3)
- Wfs1 (wolframin ER transmembrane glycoprotein)
- Bcat1 (branched chain aminotransferase 1, cytosolic)
- Uri1 (URI1, prefoldin-like chaperone)
- Flrt2 (fibronectin leucine rich transmembrane protein 2)
- Kcnip2 (Kv channel-interacting protein 2)
- Spp1 (secreted phosphoprotein 1)
- Naa20 (N(alpha)-acetyltransferase 20, NatB catalytic subunit)
- Ostf1 (osteoclast stimulating factor 1)
- Adcy2 (adenylate cyclase 2)
- Sst (somatostatin)
- Rorb (RAR-related orphan receptor beta)
- Atp8a1 (ATPase phospholipid transporting 8A1)
- Fam3c (FAM3 metabolism regulating signaling molecule C)

Identifier: EMAPA:35915
Parent terms: part of diencephalon
Child terms with annotated genes: reticular thalamic nucleus (74); subthalamic nucleus (22); zona incerta (53); peripeduncular nucleus (4)
